Organism: Homo sapiens
Source: Harmonizome dataset PFOCR Pathway Figure Associations 2023
Set type: pathway

Genes (7):
- PTEN (phosphatase and tensin homolog)
- BAX (BCL2 associated X, apoptosis regulator)
- BAD (BCL2 associated agonist of cell death)
- PDK2 (pyruvate dehydrogenase kinase 2)
- RAC1 (Rac family small GTPase 1)
- PDK1 (pyruvate dehydrogenase kinase 1)
- MTOR (mechanistic target of rapamycin kinase)

Gene list: PMC3249608__F2
RA-dependent non-transcriptional involvement in neurite outgrowth (Pathway Figure Optical Character Recognition, )
Study: PMC3249608
Link: https://pfocr.wikipathways.org/figures/PMC3249608__F2.html
